Transcription factor: FOXF1 (forkhead box F1)
Species: Homo sapiens
Database: ChEA3 tissue library, innate immunity
Content: genes co-expressed with the factor in samples of this tissue

Co-expressed genes (300):
OSR2, OXTR, CLCF1, TNFSF9, IL27, C11orf96, IL10, GPR132, ITPKC, NKX3-1, SSTR2, CFHR3, BLACE, PGM5, SSUH2, CCNJ, IL7, ZAN, RHCG, ERFE, WNT1, SPSB1, RP11-726G1.1, PTX3, NIPAL4,
SOCS1, NOCT, DLL4, ACOD1, RND1, PANX1, MGAM, CGAS, IL15RA, OR7E101P, TPBG, CYP7B1, FJX1, RNF19B, LRRC32, GPR17, RP5-892F13.2, DIRC3, TRAF1, IL15, RIPK1, CDC42EP4, HIGD2B, DNAAF1, HOXD11,
CA13, HCG4P11, ACOX3, FFAR3, ATP10A, SHFL, PML, DUSP2, DYRK3, CCL4L2, KRTAP21-1, PRDM8, MAP3K8, SAXO1, N4BP2L1, AMOTL2, GCNT4, DHX58, ARL5B, CD40, EXT1, NOD1, CCL4, ABTB2, TNFAIP3,
TRAF3IP2, TMEM217, ARID5A, HERC6, ZBTB42, PELI1, BLZF1, CATSPERB, TMEM63B, KISS1R, PTGES3P1, MASTL, TENT2, GREM1, ZC3HAV1, TMEM106A, CR1L, TNN, RIGI, RP11-210H10__A.1, RELA, FAM186B, APOL2, PHF11, GNRH2,
TP53INP2, GFPT2, SLAMF7, TNFAIP8, NECTIN2, HELZ2, RTP4, LIMS2, PTGS2, ZNRF2, KCNA3, TDRD7, RDH14, PPP1R15B, IL1RN, BMP2, IFI44, ISG20, STARD5, TRIP10, COL5A3, ANGPTL4, MAMLD1, PDGFRL, RNF122,
BAMBI, SMAD7, BATF2, ADA, TICAM1, HDX, TNFAIP2, ADRB2, ETV7, TCF7L1, GTF2B, GCH1, LHX2, NCOA7, TJP2, FSD1L, SOCS2, CEBPD, LCN6, CKB, ELOVL7, ELK1, KLF5, IL6, SLCO3A1,
RIPOR3, ICAM1, RBM7, CDKN2B, CMPK2, SLC25A28, TSLP, ZNF277, OASL, STAT4, CCRL2, KRT8P31, CDC42EP2, DNAJB6, PTPN1, IFIT5, PNPT1, DCP1A, IL1R1, CDCA4, FAM177A1, GATA5, SNAI1, SLAMF1, PRPF3,
PRXL2C, APOL1, PTGIR, RP11-705C15.2, RCSD1, LCP2, POLR3GP1, C1orf21, RALGAPA1P1, PALM2AKAP2, OR8G3, EZH2, RPS6KC1, ATF7IP2, ADPRS, PXT1, MRPS24, MTCO1P4, TMPRSS13, CCDC117, TNIP3, WBP4, FXYD6, THRB, LACTB,
STRIP2, ADIRF, BCL2A1, ANTXR2, AC009950.1, GRB10, TNF, SAMD4A, GBP2, RP11-626A5.2, UBE2E1, BCL3, EHD1, PALS1, HAPLN3, RBBP8, HES4, MICALL1, CCL5, APOL6, SOCS3, IL10RA, PI4K2B, ZHX2, GBP1P1,
C5orf52, ACVR1B, PIM1, EFNA1, STAT5A, HESX1, RP1-47A17.1, TMEM185B, ANKLE2, SP140L, PLAGL1, CECR7, RHOU, TEX30, GPRC5A, B4GALT5, HIVEP2, TRIM25, CD274, GATA6, SOD2, MEFV, SYDE1, CTHRC1, CTNNBL1,
HCAR2, ATXN7L1, DLL1, RP11-12A2.1, TEC, CFAP99, SMIM3, GS1-115G20.2, BANP, MMAA, XBP1, STX5, ANO7L1, IFIH1, PRSS23, MX2, THAP2, CCDC71L, GPIHBP1, SLC41A2, GRAMD2B, MFHAS1, ARMCX1, AC097711.1, TGM7,
LRRC3, RBM17, TTC38, TRADD, GGN, RAPGEF2, RP11-820K3.2, PARP14, MTCO2P4, KLF9, RAB12, EEF1AKMT3, PRLR, CSAG1, AIDA, TICAM2, SYTL4, RP5-966M1.6, ZDHHC9, RP2, CYP21A2, SPATA31E1, ZC3H12A, TM4SF4, ZNFX1
